Organism: Homo sapiens
Source: Harmonizome dataset GO Molecular Function Annotations 2023
Set type: molecular function
Association: gene-molecular function associations from curated gene annotations
Measurement: association by literature curation

Genes (20):
ADH7, HSD17B6, RDH5, SDR16C5, DHRS7C, ADH4, ADH1B, ADH1C, AKR1C3, RDH11, RDH16, RDH10, ADH6, DHRS3, DHRS9, ADH1A, RDH12, SDR9C7, RDH8, AKR1A1

Set: NAD-retinol dehydrogenase activity
Catalysis of the reaction: retinol + NAD+ = retinal + NADH + H+. (Gene Ontology, GO_0004745)
Link: http://amigo.geneontology.org/amigo/term/GO:0004745
